Gene list: acylglycerol metabolic process (GO:0006639)
Species: Drosophila melanogaster
Database: FlyEnrichr library GO Biological Process 2018
Set type: genes annotated to a Gene Ontology biological process

Genes (10):
- CG1271 (uncharacterized protein)
- Gk2 (Glycerol kinase 2)
- CG8298 (uncharacterized protein)
- schlank (schlank)
- Hydr2 (alpha/beta hydrolase2)
- crc (cryptocephal)
- Gk1 (Glycerol kinase 1)
- Seipin (seipin)
- CG17646 (uncharacterized protein)
- Thor (thor)
